# sensory perception of smell

Organism: Danio rerio
Source: Gene Ontology annotations
Aspect: biological process
Evidence codes: ISS sequence or structural similarity

The series of events required for an organism to receive an olfactory stimulus, convert it to a molecular signal, and recognize and characterize the signal. Olfaction involves the detection of chemical composition of an organism's ambient medium by chemoreceptors. This is a neurological process.

Genes annotated directly (1):
- ric8b (RIC8 guanine nucleotide exchange factor B): involved in, ISS

Further genes annotated to more specific terms (113):
or109-6 or21.49 or30bt1 or30bt3 or30bt5 or30bu1 or30bw1 or30bx1 or30by1 or30by2 or40a1 or41a1 or41a2 or41a3 or42a1 or42a2 or42a4 or42a5 or42a6 or42a7 or42a8 or42a9 or42b1 or42b2 or42c1
or42d1 or42d2 or42d3 or42e2 or42e3 or55a1 or55a2 or55a3 or55a4 or55c1 or55d1 or60a1 or61a1 or61b1 or61c1 or61c2 or61c3 or62a1 or62a2 or62a3 or62b1 or62b2 or62b3 or62b4 or62b5
or62c1 or62c2 or62c4 or62c5 or62c6 or63b1 or63b2 or63h1 or64a1 or64b1 or64b3 or64b4 or64c1 or64d1 or64e1 or64f1 or64g1 or64g2 or6at1 or70a11 or70a13 or70a14 or70a15 or70a16 or70a3
or70a4 or70a5 or70a7 or70a8 or70b1 or71aq1 or71aq2 or71ar1 or71as1 or71as2 or71at1 or80a1 or80a10 or80a11 or80a13 or80a2 or80a3 or80a4 or80a5 or80a6 or80a7 or80a8 or80a9 or90a1 or90b2
or90d2 or90d3 or90j1 or91a1 or91a3 or92a2 or92a4 or92a7 or95a1 si:dkey-92k1.9 taar13c vmn2r1 zgc:194312

Identifier: GO:0007608
Synonyms: olfaction; scent perception; sense of smell; smell perception
Parent terms: is a sensory perception of chemical stimulus
Child terms with annotated genes: detection of chemical stimulus involved in sensory perception of smell (113)
